VALPROIC ACID
Homo sapiens, Harmonizome dataset DGIdb Drug Targets 2026

A branched-chain saturated fatty acid that comprises of a propyl substituent on a pentanoic acid stem. (Chemical Entities of Biological Interest Ontology, CHEBI_39867)

Link: https://dgidb.org/results?searchType=drug&searchTerms=VALPROIC ACID
Set type: drug
Association: protein-drug associations by data aggregation and curation
Measurement: association by data aggregation

Genes (59):
ACOT1, APEH, OGDH, ACADSB, ABAT, ALDH5A1, LEPR, SLC16A1, OTC, CPS1, COL1A1, GABPA, ANKK1, SOD2, BAP1, SH2B1, HDAC9, RABEP1, SST, POLG, PRKAA2, HDAC11, MC2R, HDAC7, HDAC5,
HDAC1, HDAC4, UGT1A5, TSHB, UGT1A3, CYP2A6, XBP1, HDAC10, HDAC8, HDAC2, HLA-C, HDAC3, LEP, NQO1, CYP1A1, GGT1, FAS, HDAC6, CACNA1C, CACNA1F, CACNA1H, CACNA1D, GRIN2B, BCL2, ATM,
PPARA, SMN1, BRAF, IDH1, CYP2C9, CYP2C19, CYP1A2, CYP2D6, CYP3A4
